Organism: Homo sapiens
Source: Harmonizome dataset DISEASES Curated Gene-Disease Association Evidence Scores
Set type: disease
Association: gene-disease associations by integrating evidence from manual literature curation
Measurement: association by literature curation

Genes (9):
CPOX, UROS, FECH, HFE, ALAS2, HMBS, UROD, ALAD, PPOX

Gene list: porphyria
An inherited metabolic disorder that involves certain enzymes in the heme bio-synthetic pathway resulting in the overproduction and accumulation of the porphyrins. (Human Disease Ontology, DOID_13268)
